# CAY10398

Organism: Homo sapiens
Source: Probes & Drugs

Targets (12):
- HDAC9 (histone deacetylase 9): biochemical pActivity 6.72; cellular pActivity 6.35
- HDAC5 (histone deacetylase 5): biochemical pActivity 6.67
- HDAC2 (histone deacetylase 2): biochemical pActivity 6.67
- HDAC4 (histone deacetylase 4): biochemical pActivity 6.67
- HDAC8 (histone deacetylase 8): biochemical pActivity 6.72; cellular pActivity 6.35
- HDAC10 (histone deacetylase 10): biochemical pActivity 6.72; cellular pActivity 6.35
- HDAC11 (histone deacetylase 11): biochemical pActivity 6.72; cellular pActivity 6.35
- HDAC7 (histone deacetylase 7): biochemical pActivity 6.67
- HDAC1 (histone deacetylase 1): biochemical pActivity 6.67
- HDAC3 (histone deacetylase 3): biochemical pActivity 6.67
- HDA106: biochemical pActivity 7.0
- HDAC6 (histone deacetylase 6): biochemical pActivity 6.72; cellular pActivity 6.35
